ZNF684 human tf ARCHS4 coexpression
Homo sapiens, Enrichr library ARCHS4 TFs Coexp

Set type: genes whose expression correlates most with the named gene across public RNA-seq samples
Resource: http://amp.pharm.mssm.edu/archs4

Genes (299):
ABCB9, ABRAXAS1, AC002429.5, AC005176.2, AC005281.1, AC007040.11, AC010287.1, AC016712.1, AC110926.4, AC156455.2, ACTR3C, ADAM29, ADGRD2, ADRA1A, AL049794.1, AL353898.1, ALG14, AMD1P4, ANKRD36B, ANKRD62, AP006285.1, AP006285.2, AP1S3, APOC1P1, ARHGAP42P4,
ASB18, ATG10, ATP1A4, BCL2L14, BLOC1S3, BNIP3P28, BNIP3P37, C1orf167, C1orf56, C2orf81, C2orf92, C4orf36, C5AR2, C9orf85, CA5A, CABP4, CASP2, CATIP, CATSPER2, CATSPER2P1, CATSPERB, CBR4, CCDC200, CCDC38, CCNB3P1,
CFAP74, CFAP92, CFAP97D1, CH17-472G23.2, CH17-60O17.11, CHRNB4, CNOT9, CNR2, COX18, CRPPA, CRX, CRYBB2P1, CTB-134H23.3, CTC-281F24.3, CTC-539A10.7, CTC-543D15.1, CTD-2026D20.3, CTD-2521M24.4, CTD-3105H18.14, CYB5R5, CYP20A1, CYP3A43, DAAM1, DDX50P1, DLEU1,
DMBT1L1, DNAJC16, DRC8, EFCAB11, EFCAB3, EIF3EP2, ETNK1, F2RL3, FAAP24, FAM221A, FAM74A4, FBXL20, FBXO36, FBXO48, FER1L5, FOXL2NB, FRG1HP, GALR1, GEMIN6, GIPR, GLIPR1L2, GPR82, GSG1, GTF2IP7, GTF2IRD2,
GYG2P1, H3-3B, HCAR1, HOGA1, HYKK, HYPK, IAH1, IGHVII-44-2D, ING3, INGX, IZUMO1, IZUMO2, KB-1980E6.2, KCNG4, KCTD19, KIR3DX1, KLC3, LCTL, LDHAL6CP, LGSN, LHFPL5, LINC02898, LINC03042, LRMDA, LRRC36,
LRRC74B, LYPD5, LYRM4, MAS1, MDS2, METTL2A, MIER1, MKRN9P, MOGAT3, MORN3, MPLKIP, MRLN, MRPS17, MRPS17P1, MTFMT, MTND4P30, NDUFV2P1, NME6, NPAP1, NPFFR1, NUBPL, NUGGC, OLA1P3, OR7D2, OTUD6A,
P2RX4, P2RX5-TAX1BP3, PAN3, PATE4, PBOV1, PCBD2, PCDHA9, PCDHB1, PDCD6IPP2, PDE4C, PDZD7, PIGBOS1, PKD1L2, PLEKHD1, POLN, PPP5D1P, PRR19, PRR3, PRSS40A, PRXL2C, PTGES3L, RAB33B, RAD51D, RAD52, RANBP17,
REDIC1, RHBG, RNFT2, RP1-217P22.2, RP1-34L19.1, RP1-76C18.1, RP11-1016B18.1, RP11-111M22.2, RP11-15G8.1, RP11-217O12.1, RP11-231P20.2, RP11-252A24.2, RP11-270M14.1, RP11-286N22.8, RP11-2I17.1, RP11-307A17.2, RP11-333E13.4, RP11-339B9.1, RP11-386I23.1, RP11-44F14.1, RP11-455G16.1, RP11-460G11.2, RP11-475E11.2, RP11-483G21.3, RP11-515E23.1,
RP11-52B19.10, RP11-566K19.12, RP11-570L14.1, RP11-586D19.1, RP11-58E21.1, RP11-646I6.3, RP11-648O15.1, RP11-74M13.4, RP11-791G16.2, RP3-449O17.1, RP4-635E18.9, RP5-1000K24.2, RPL21P135, RPL29P25, RPS6P20, RRN3P1, RSKR, SDHAF4, SEPTIN14, SERF1A, SFXN2, SLC14A2, SLC25A16, SLC25A45, SLC30A2,
SLC36A2, SMIM11B, SNRNP35, SPCS1, SPCS2P4, STPG1, STRN3, STXBP4, TCAF2, TCF23, THAP5, THAP6, TLCD2, TLL2, TMED4, TMEM105, TMEM116, TMEM209, TMEM213, TMEM33, TMEM52B, TMEM68, TMEM78, TMPRSS11BNL, TPTE2P2,
TRAPPC2, TRMT10B, TSLIG3C, TSPAN10, TSPYL1, TVP23C, UBE2B, UEVLD, UQCRHL, USF1P1, USHBP1, WDR97, XKR9, XPNPEP3, YWHAQP5, ZBTB8B, ZNF101, ZNF141, ZNF273, ZNF333, ZNF345, ZNF382, ZNF419, ZNF470, ZNF486,
ZNF527, ZNF548, ZNF568, ZNF610, ZNF665, ZNF667, ZNF674, ZNF675, ZNF677, ZNF713, ZNF726, ZNF766, ZNF774, ZNF789, ZNF793, ZNF816, ZNF829, ZNF835, ZNF844, ZNF850, ZNF891, ZNF969P, ZNF99, ZNG1E
